ELK4 (ETS transcription factor ELK4)
Homo sapiens, RegNetwork

Targets (138):
ADPRHL1, ANKRD30BL, ARF4, ARHGAP1, ARPC4, ATG101, ATP6V1D, ATPSCKMT, B3GAT3, BCL2L12, BLZF1, BRIX1, CCT5, CFL1, CHERP, CKS1B, DDX39B, EBI3, EGR1, EGR2, EIF1AD, ETFB, FAM32A, FANK1, FASTKD4,
FBXW2, FEN1, FIRRM, FOS, GNAI3, GOLM2, GPATCH4, HVCN1, ID1, ID2, ID3, IER2, ING4, IRF3, ISY1, JUNB, KBTBD4, KIF24, LINC00910, LINC01011, LRRC46, LRSAM1, LY86, LYSMD1, MALAT1,
MAP3K14, MAP3K7, MAPK1, MAPK11, MAPK12, MAPK13, MAPK14, MAPK3, MAPK7, MCL1, MED17, METTL18, MIDEAS, MRPL10, MTRNR2L1, MUS81, MYO16, NBPF1, NDUFS3, NEAT1, NFX1, NLE1, NME7, NOP53, NR1H2,
NR2C2, NR4A1, NSUN2, NUDT2, ODF2, PCDH9, PDCD6, PDE12, PDE4DIP, PMF1, PNN, PRDX5, PTGS2, PYM1, RAD1, RBM3, RIMOC1, RIPOR3, RNU6ATAC, ROCK1P1, RPL12, RPL24, RPL27A, RPL32, RPL32P3,
RPL37, RPS18, RPS6, SCAND1, SCNM1, SEC22B, SECISBP2, SGIP1, SHC1, SIRT6, SNORA7A, SNRPE, SRD5A1, SREK1, SRF, STOML2, STX10, SULT2A1, SURF6, TADA3, TLE4, TMBIM6, TMEM258, TNPO3, TPI1P2,
TRIM41, TRMT112, UBASH3A, UBL7, ULK4, UNC45B, UTP25, VPS52, WDR74, ZNF335, ZNF384, ZNF408, ZNF696
